Organism: Homo sapiens
Source: Rat Genome Database disease ontology annotations
Evidence codes: IAGP association of genotype and phenotype

Genes annotated directly (2):
- SIGMAR1 (sigma receptor chaperone 1): IAGP from OMIM; IAGP from ClinVar PMID:16199547; IAGP from ClinVar PMID:17576681; 10 more
- UBQLN1 (ubiquilin 1): IAGP from ClinVar PMID:26539891

Genes annotated directly: IAGP from ClinVar (9):
CAMTA2, CLIP1, FAAH2, HAUS7, ISLR2, PPP2R5B, SEC61B, SLC25A16, TRPM7

Disease: amyotrophic lateral sclerosis type 16
An amyotrophic lateral sclerosis that has material basis in mutation in the SIGMAR1 gene (SETX) on chromosome 9.
Identifier: DOID:0060207
Synonyms: ALS16; amyotrophic lateral sclerosis 16; amyotrophic lateral sclerosis 16, juvenile
Parent terms: is a amyotrophic lateral sclerosis
